Organism: Drosophila melanogaster
Source: Alliance of Genome Resources curated wild-type expression

Genes expressed here (1):
- Optix (optix): (adult stage, in situ reporter) PMID:26160900

Structure: postfrons
Region of the frons that covers the anterior head capsule, in between the ptilinal suture and the ocelli (Ferris, 1950).
Identifier: FBbt:00004490
Parent terms: is a region of integument; part of frons
